Organism: Homo sapiens
Source: KEA3, STRING.bind library
Content: physical partners from STRING

Interacting proteins (34):
- A1BG-AS1 (A1BG antisense RNA 1)
- CD40 (CD40 molecule)
- CEP97 (centrosomal protein 97)
- CNTRL (centriolin)
- DNAAF1 (dynein axonemal assembly factor 1)
- DNAAF11 (dynein axonemal assembly factor 11)
- DNAL1 (dynein axonemal light chain 1)
- DRC3 (dynein regulatory complex subunit 3)
- LRGUK (leucine rich repeats and guanylate kinase domain containing)
- LRRC23 (leucine rich repeat containing 23)
- LRRC43 (leucine rich repeat containing 43)
- LRRC46 (leucine rich repeat containing 46)
- LRRC49 (leucine rich repeat containing 49)
- LRRC56 (leucine rich repeat containing 56)
- LRRC61 (leucine rich repeat containing 61)
- LRRC9 (leucine rich repeat containing 9)
- LRRCC1 (leucine rich repeat and coiled-coil centrosomal protein 1)
- LRRIQ1 (leucine rich repeats and IQ motif containing 1)
- LRRIQ3 (leucine rich repeats and IQ motif containing 3)
- LRRK1 (leucine rich repeat kinase 1)
- LRRK2 (leucine rich repeat kinase 2)
- MAP2K5 (mitogen-activated protein kinase kinase 5)
- MAP3K3 (mitogen-activated protein kinase kinase kinase 3)
- MAP3K4 (mitogen-activated protein kinase kinase kinase 4)
- PIDD1 (p53-induced death domain protein 1)
- PKN2 (protein kinase N2)
- PPP1R7 (protein phosphatase 1 regulatory subunit 7)
- PXN (paxillin)
- RNASEL (ribonuclease L)
- SFN (stratifin)
- SH2D2A (SH2 domain containing 2A)
- SHANK1 (SH3 and multiple ankyrin repeat domains 1)
- SHANK2 (SH3 and multiple ankyrin repeat domains 2)
- SMURF1 (SMAD specific E3 ubiquitin protein ligase 1)

Kinase: MAP3K2 (mitogen-activated protein kinase kinase kinase 2)
